# Monocytes, Embryoid body

Organism: Homo sapiens
Source: singleCellBase
Tissue: Embryoid body

Markers, PMID 32460028 (1):
CD14

Papers: Expression of RUNX1-ETO Rapidly Alters the Chromatin Landscape and Growth of Early Human Myeloid Precursor Cells
